GO term: motile cilium
Species: Macaca mulatta
Database: Gene Ontology annotations
Description: A cilium which may have a variable arrangement of axonemal microtubules and also contains molecular motors. It may beat with a whip-like pattern that promotes cell motility or transport of fluids and other cells across a cell surface, such as on epithelial cells that line the lumenal ducts of various tissues; or they may display a distinct twirling motion that directs fluid flow asymmetrically across the cellular surface to affect asymmetric body plan organization. Motile cilia can be found in single as well as multiple copies per cell.
Identifier: GO:0031514
Synonyms: motile cilia
Parent terms: is a cilium
Child terms with annotated genes: 9+0 motile cilium (4); 9+2 motile cilium (206)
Aspect: cellular component
Evidence codes: IBA biological aspect of ancestor; IEA electronic annotation; ISS sequence or structural similarity

Genes annotated directly (5):
- ADCY10 (adenylate cyclase 10): colocalizes with, IEA
- ARL13B (ADP ribosylation factor like GTPase 13B): located in, IEA | is active in, IBA
- LOC693777 (taste receptor type 2 member 43): located in, ISS
- IFT46 (intraflagellar transport 46): located in, IEA | is active in, IBA
- CEP20 (centrosomal protein 20): located in, IEA | is active in, IBA

Genes annotated directly: located in, IEA (63):
ACTA2, CCDC181, SEPTIN4, DNAAF19, DCDC2C, SPA17, TSSK3, SCNN1A, BRWD1, DNAJB13, AKAP3, SEPTIN7, AK7, CEP89, ANXA1, DYNC2LI1, MAK, STARD10, SAXO1, SPAG6, MKKS, ODF2, DAAM1, SORD, DNAH5,
LRRC46, WDR19, ACTL7A, IFT20, PAFAH1B1, AKAP4, DNHD1, MORN5, DNAH9, SLC9C1, CFAP36, DNAI4, TSSK4, CABS1, DYNC2H1, GLI2, DNAH2, IFT27, BBS4, DNALI1, LOC100424218, CAMSAP3, MLF1, NPHP1, ODF1,
IFT88, AK9, DLD, HIF1A, DRC4, CFAP45, DNAH1, RSPH1, CABYR, INTU, PKD1, DNAH7, RSPH9

Genes annotated directly: is active in, IBA | located in, IEA (6):
ROPN1B, TSGA10, BBS2, ROPN1, ROPN1L, IQUB

Genes annotated directly: is active in, IBA (8):
- CATSPERG (cation channel sperm associated auxiliary subunit gamma)
- OFD1 (OFD1 centriole and centriolar satellite protein)
- ARL13A (ADP ribosylation factor like GTPase 13A)
- CFAP161 (cilia and flagella associated protein 161)
- DRC7 (dynein regulatory complex subunit 7)
- MNS1 (meiosis specific nuclear structural 1)
- CFAP70 (cilia and flagella associated protein 70)
- A0A5F7ZDU3

Further genes annotated to more specific terms (168):
DNAH10, AK2, TOMM20, SPINLW1, DRC5, SPEF2, ATP2B4, PIERCE2, EFHC2, LDHC, TEKT5, DYNLT4, TBC1D21, CFAP95, SPMIP8, CFAP107, IL4I1, LOC718515, DNAI1, C14H11orf42, SPATA7, TUBB3, ODAD3, RIBC2, QRICH2,
DNAH6, CIMIP2C, CIMIP4, HYAL3, CETN2, CETN1, CST11, TACR1, LYZL4, TXNDC2, CCR6, SEPTIN2, SPAG8, SELENOI, CFAP69, TEKTIP1, ATP1B3, CLXN, HYDIN, PIERCE1, TPPP2, ZMYND12, SLC9B2, TUBB, ATP1A1,
CATSPER3, LOC702140, NME8, NME7, NME5, TTLL8, ATG16L1, F6V1S9, CATSPERZ, SPMIP11, RAP1A, SPACA9, IFT172, TMEM232, CFAP20, FSCB, USP26, AK1, CFAP68, GABARAP, DNAH3, LRRC23, CCDC42, CIMAP1A, CALM3,
SPAG16, CATSPER1, TACR3, KATNIP, DRC8, TUBB1, TUBB4A, SEPTIN6, STPG3, ODAD4, IRGC, EFHB, UNC119B, KIF2A, ATP1B1, EFCAB9, CFAP58, AK8, RHO, TEX55, TTLL3, CCDC146, TSSK6, PFKM, ATP1A4,
CFAP210, DRC3, CFAP276, PACRG, CFAP77, MROH2B, CD52, KCNU1, CFAP90, CIMIP2A, TUBA4A, ABHD2, EFCAB6, PGK2, FSIP2, SEPTIN12, SPACA3, SPMIP6, SLC26A3, BBOF1, SPATA3, RIBC1, TEKT3, GK2, PTCHD3,
CROCC, DRC9, SPMIP10, CATSPERE, CFAP43, SPACA5, CFAP52, DUSP21, NHERF1, PMFBP1, KIF9, LYZL6, TTC29, HVCN1, DNAH8, CATSPER4, SQSTM1, PRKACA, CFAP61, CFAP57, RSPH6A, CFAP65, TUBB2B, SLC26A8, SPMIP9,
VPS13A, SPATA19, CIMAP1B, TCP11, ENKUR, TEKT4, DNAI2, PSMA6, TACR2, WBP2NL, CNBD2, CFAP221, TEKT2, SLIRP, ADGB, DEFB1, CCDC34, CUL3
